# transgenerational loss of fertility

Organism: Caenorhabditis elegans
Source: WormBase phenotype annotations

Animals exhibit a decline in fertility over generations. This is often assessed by counting laid eggs over successive generations.

Genes whose perturbation gives this phenotype (7):
- gck-1 (Germinal center kinase 1;non-specific serine/threonine protein kinase): (RNAi) WBPaper00035301
- hus-1 (Checkpoint protein): (allele) WBPaper00005597
- set-2 (Histone-lysine N-methyltransferase set-2): (RNAi) WBPaper00050929
- set-20 (SET domain-containing protein): (allele) WBPaper00045092
- spr-5 (Lysine-specific histone demethylase 1): (allele) WBPaper00045092
- trt-1 (Telomerase reverse transcriptase): (allele) WBPaper00050316
- W01C8.8 (ncRNA): (allele) WBPaper00045092

Identifier: WBPhenotype:0002168
Parent terms: is a fertility phenotype
